Organism: Xenopus laevis
Source: Gene Ontology annotations
Aspect: molecular function
Evidence codes: IEA electronic annotation

Genes annotated directly: enables, IEA (14):
b4galt1.2.S, b4galt1.L, b4galt1.S, b4galt1l.L, b4galt2.L, b4galt2.S, b4galt3.L, b4galt3.S, b4galt3l1.L, b4galt3l1.S, b4galt3l2.L, b4galt3l2.S, b4galt4.L, b4galt4.S

GO term: N-acetyllactosamine synthase activity
Catalysis of the reaction: UDP-galactose + N-acetyl-D-glucosamine = UDP + N-acetyllactosamine.
Identifier: GO:0003945
Synonyms: UDP-galactose:N-acetyl-D-glucosamine 4-beta-D-galactosyltransferase activity
Parent terms: is a UDP-galactosyltransferase activity
